Phenotype: Gastroesophageal reflux (part 1 of 2)
Species: Homo sapiens
Database: Human Phenotype Ontology gene annotations
Description: A condition in which the stomach contents leak backwards from the stomach into the esophagus through the lower esophageal sphincter.
Identifier: HP:0002020
Synonyms: Acid reflux; Acid reflux disease; Gastro-esophageal reflux; Gastro-oesophageal reflux; Gastroesophageal reflux disease; GERD
Parent terms: is a Abnormal esophagus physiology

Genes with this phenotype in their diseases (541):
- AARS1: Non-specific early-onset epileptic encephalopathy (ORPHA:442835, occasional)
- AASS: Hyperlysinemia (ORPHA:2203, occasional)
- ABCA3: Idiopathic pulmonary fibrosis (ORPHA:2032, frequent)
- ABCD4: methylmalonic acidemia with homocystinuria, type cblJ (OMIM:614857, 1/2)
- ACADVL: very long chain acyl-CoA dehydrogenase deficiency (OMIM:201475, 1/3)
- ACTL6B: Non-specific early-onset epileptic encephalopathy (ORPHA:442835, occasional)
- ADAMTS2: Dermatosparaxis Ehlers-Danlos syndrome (ORPHA:1901, very frequent)
- ADAMTSL2: Dermatosparaxis Ehlers-Danlos syndrome (ORPHA:1901, very frequent)
- ADAR: Familial infantile bilateral striatal necrosis (ORPHA:225154, occasional)
- ADAT3: Intellectual disability-strabismus syndrome (ORPHA:363528, occasional)
- ADGRG1: Bilateral perisylvian polymicrogyria (ORPHA:98889, occasional)
- ADNP: Helsmoortel-Van der Aa syndrome (ORPHA:404448, frequent); ADNP-related multiple congenital anomalies - intellectual disability - autism spectrum disorder (OMIM:615873, 1/10)
- AFF3: KINSSHIP syndrome (OMIM:619297, 6/16)
- AFF4: cognitive impairment - coarse facies - heart defects - obesity - pulmonary involvement - short stature - skeletal dysplasia syndrome (OMIM:616368, 2/3); Cognitive impairment-coarse facies-heart defects-obesity-pulmonary involvement-short stature-skeletal dysplasia syndrome (ORPHA:444077, frequent)
- AFG2A: microcephaly-intellectual disability-sensorineural hearing loss-epilepsy-abnormal muscle tone syndrome (OMIM:616577, 4/14)
- AGO1: neurodevelopmental disorder with language delay and behavioral abnormalities, with or without seizures (OMIM:620292, 3/23)
- AGO2: Lessel-Kreienkamp syndrome (OMIM:619149, 7/19)
- AGR2: respiratory infections, recurrent, and failure to thrive with or without diarrhea (OMIM:620233, 1/13)
- ALDH18A1 (aldehyde dehydrogenase 18 family member A1): hereditary spastic paraplegia 9A (OMIM:601162); Autosomal dominant spastic paraplegia type 9B (ORPHA:447757, occasional)
- ALG12: ALG12-CDG (ORPHA:79324, occasional)
- ALG2: congenital disorder of glycosylation, type Ii (OMIM:607906, 1/3)
- ALG8 (ALG8 alpha-1,3-glucosyltransferase): Isolated polycystic liver disease (ORPHA:2924, occasional)
- ALG9: ALG9-CDG (ORPHA:79328, occasional)
- ALMS1: Alström syndrome (ORPHA:64, occasional)
- ALPK3: cardiomyopathy, familial hypertrophic 27 (OMIM:618052, 2/2)
- AMER1: osteopathia striata with cranial sclerosis (OMIM:300373)
- AMOTL1: craniofaciocardiohepatic syndrome (OMIM:621192, 1/1)
- AP3B1: Hermansky-Pudlak syndrome 2 (OMIM:608233, 1/1)
- AP3B2 (adaptor related protein complex 3 subunit beta 2): Non-specific early-onset epileptic encephalopathy (ORPHA:442835, occasional)
- APC2: Sotos syndrome (ORPHA:821, occasional)
- ARCN1: short stature, rhizomelic, with microcephaly, micrognathia, and developmental delay (OMIM:617164, 1/4)
- ARF1: Periventricular nodular heterotopia (ORPHA:98892, very frequent)
- ARFGEF2: Periventricular nodular heterotopia (ORPHA:98892, very frequent)
- ARID2: Coffin-Siris syndrome 6 (OMIM:617808, 2/4)
- ARNT2: Webb-Dattani syndrome (OMIM:615926, 6/6)
- ARSL: Brachytelephalangic chondrodysplasia punctata (ORPHA:79345, very rare)
- ARV1: developmental and epileptic encephalopathy, 38 (OMIM:617020, 1/1)
- ARVCF (ARVCF delta catenin family member): 22q11.2 deletion syndrome (ORPHA:567, occasional)
- ASCC1: Barrett esophagus (OMIM:614266)
- ASCL1: Haddad syndrome (ORPHA:99803, frequent)
- ASNS: congenital microcephaly - severe encephalopathy - progressive cerebral atrophy syndrome (OMIM:615574, 1/1)
- ASPA: Severe Canavan disease (ORPHA:314911, frequent)
- ASXL1: Bohring-Opitz syndrome (OMIM:605039)
- ASXL3: Bainbridge-Ropers syndrome (OMIM:615485, 2/4)
- ATAD1 (ATPase family AAA domain containing 1): Hereditary hyperekplexia (ORPHA:3197, very frequent)
- ATL1: Hereditary sensory and autonomic neuropathy type 1 (ORPHA:36386, occasional)
- ATL3: Hereditary sensory and autonomic neuropathy type 1 (ORPHA:36386, occasional)
- ATN1 (atrophin 1): congenital hypotonia, epilepsy, developmental delay, and digital anomalies (OMIM:618494, 5/8)
- ATP11A: Idiopathic pulmonary fibrosis (ORPHA:2032, frequent)
- ATP1A2 (ATPase Na+/K+ transporting subunit alpha 2): Non-specific early-onset epileptic encephalopathy (ORPHA:442835, occasional)
- ATP1A3: Non-specific early-onset epileptic encephalopathy (ORPHA:442835, occasional)
- ATP6V0A1: neurodevelopmental disorder with epilepsy and brain atrophy (OMIM:619971, 1/2)
- ATP6V1A: Non-specific early-onset epileptic encephalopathy (ORPHA:442835, occasional)
- ATP6V1B2: DOORS syndrome (ORPHA:79500, occasional)
- ATP7A: Occipital horn syndrome (ORPHA:198, frequent)
- ATP9A: neurodevelopmental disorder with poor growth and behavioral abnormalities (OMIM:620242, 3/3)
- ATRX (ATRX chromatin remodeler): X-linked alpha-thalassemia-intellectual disability syndrome (ORPHA:847, very frequent); intellectual disability-hypotonic facies syndrome, X-linked, 1 (OMIM:309580); alpha-thalassemia/impaired intellectual development syndrome, X-linked (OMIM:301040)
- ATXN7L3: Harel-Tora neurodevelopmental syndrome (OMIM:621377, 2/2)
- BAZ1B: Williams syndrome (ORPHA:904, occasional)
- BICRA: Coffin-Siris syndrome 12 (OMIM:619325, 2/12)
- BLM: Bloom syndrome (ORPHA:125, frequent)
- BRAF (B-Raf proto-oncogene, serine/threonine kinase): cardiofaciocutaneous syndrome 1 (OMIM:115150)
- BRD4: Cornelia de Lange syndrome 6 (OMIM:620568, 1/1); Cornelia de Lange syndrome (ORPHA:199, very frequent)
- BUD23: Williams syndrome (ORPHA:904, occasional)
- CACNA1A: Non-specific early-onset epileptic encephalopathy (ORPHA:442835, occasional)
- CACNA1B: Non-specific early-onset epileptic encephalopathy (ORPHA:442835, occasional); neurodevelopmental disorder with seizures and nonepileptic hyperkinetic movements (OMIM:618497, 3/6)
- CACNA1C: neurodevelopmental disorder with hypotonia, language delay, and skeletal defects with or without seizures (OMIM:620029, 1/1)
- CACNA1I: neurodevelopmental disorder with speech impairment and with or without seizures (OMIM:620114, 1/6)
- CACNA2D1: Non-specific early-onset epileptic encephalopathy (ORPHA:442835, occasional)
- CAMK2B: intellectual developmental disorder, autosomal dominant 54 (OMIM:617799, 2/10)
- CAMTA1: cerebellar dysfunction with variable cognitive and behavioral abnormalities (OMIM:614756, 1/3)
- CASZ1: 1p36 deletion syndrome (ORPHA:1606, frequent)
- CAV1 (caveolin 1): Limited cutaneous systemic sclerosis (ORPHA:220402, frequent); Diffuse cutaneous systemic sclerosis (ORPHA:220393, very frequent)
- CCDC22: 3C syndrome (ORPHA:7, occasional)
- CCDC47: trichohepatoneurodevelopmental syndrome (OMIM:618268, 3/3)
- CCN2: Limited cutaneous systemic sclerosis (ORPHA:220402, frequent); Diffuse cutaneous systemic sclerosis (ORPHA:220393, very frequent)
- CCR6: Limited cutaneous systemic sclerosis (ORPHA:220402, frequent); Diffuse cutaneous systemic sclerosis (ORPHA:220393, very frequent)
- CDC6: Meier-Gorlin syndrome 5 (OMIM:613805, 1/1)
- CDK13: congenital heart defects, dysmorphic facial features, and intellectual developmental disorder (OMIM:617360, 1/7)
- CDK19: Non-specific early-onset epileptic encephalopathy (ORPHA:442835, occasional)
- CDKL5: developmental and epileptic encephalopathy, 2 (OMIM:300672, 1/5); CDKL5-deficiency disorder (ORPHA:505652, frequent)
- CDKN1B: Multiple endocrine neoplasia type 1 (ORPHA:652, frequent)
- CDKN2B: Multiple endocrine neoplasia type 1 (ORPHA:652, frequent)
- CDON: Midline interhemispheric variant of holoprosencephaly (ORPHA:93926, frequent); Lobar holoprosencephaly (ORPHA:93924, frequent); Alobar holoprosencephaly (ORPHA:93925, frequent); 1 more
- CEACAM3 (CEA cell adhesion molecule 3): Cystic fibrosis (ORPHA:586, occasional)
- CEACAM6: Cystic fibrosis (ORPHA:586, occasional)
- CELF2: Non-specific early-onset epileptic encephalopathy (ORPHA:442835, occasional)
- CENPT: short stature and microcephaly with genital anomalies (OMIM:618702, 1/2)
- CFTR: Cystic fibrosis (ORPHA:586, occasional)
- CHAMP1: neurodevelopmental disorder with hypotonia, impaired language, and dysmorphic features (OMIM:616579, 2/5)
- CHD7: CHARGE syndrome (ORPHA:138, frequent)
- CHMP1A: pontocerebellar hypoplasia type 8 (OMIM:614961, 1/6)
- CHRNA3: urinary bladder, atony of (OMIM:191800, 1/5)
- CLCA4: Cystic fibrosis (ORPHA:586, occasional)
- CLCN4: CLCN4-related X-linked intellectual disability syndrome (ORPHA:485350, occasional)
- CLIP2: Williams syndrome (ORPHA:904, occasional)
- CLP1: pontocerebellar hypoplasia type 10 (OMIM:615803, 1/2)
- CLTC: Non-specific early-onset epileptic encephalopathy (ORPHA:442835, occasional); intellectual developmental disorder, autosomal dominant 56 (OMIM:617854, 1/12)
- CNKSR2: Non-specific early-onset epileptic encephalopathy (ORPHA:442835, occasional)
- CNTNAP1: congenital hypomyelinating neuropathy 3 (OMIM:618186)
- COG7: COG7-congenital disorder of glycosylation (OMIM:608779)
- COL13A1: congenital myasthenic syndrome 19 (OMIM:616720, 1/3)
- COL1A1: Classical Ehlers-Danlos syndrome (ORPHA:287, frequent)
- COL2A1 (collagen type II alpha 1 chain): Spondylometaphyseal dysplasia, Schmidt type (ORPHA:93316, occasional)
- COL4A5: X-linked Alport syndrome-diffuse leiomyomatosis (ORPHA:1018, frequent)
- COL4A6: X-linked Alport syndrome-diffuse leiomyomatosis (ORPHA:1018, frequent)
- COL5A1: Classical Ehlers-Danlos syndrome (ORPHA:287, frequent)
- COL5A2: Classical Ehlers-Danlos syndrome (ORPHA:287, frequent)
- COL7A1: Autosomal recessive generalized dystrophic epidermolysis bullosa, severe form (ORPHA:79408, occasional); Autosomal recessive generalized dystrophic epidermolysis bullosa, intermediate form (ORPHA:89842, frequent)
- COMT: 22q11.2 deletion syndrome (ORPHA:567, occasional)
- CORO1A: severe combined immunodeficiency due to CORO1A deficiency (OMIM:615401, 1/1)
- COX11: mitochondrial complex IV deficiency, nuclear type 23 (OMIM:620275, 1/2)
- CPLX1: Wolf-Hirschhorn syndrome (OMIM:194190)
- CPSF3: neurodevelopmental disorder with microcephaly, hypotonia, nystagmus, and seizures (OMIM:619876, 3/7)
- CREBBP: Menke-Hennekam syndrome 1 (OMIM:618332, 3/24); Rubinstein-Taybi syndrome due to 16p13.3 microdeletion (ORPHA:353281, frequent); Rubinstein-Taybi syndrome due to CREBBP mutations (OMIM:180849, 2/2); 1 more
- CRIPTO (cripto, EGF-CFC family member): Midline interhemispheric variant of holoprosencephaly (ORPHA:93926, frequent); Lobar holoprosencephaly (ORPHA:93924, frequent); Alobar holoprosencephaly (ORPHA:93925, frequent); 1 more
- CRLF1: Idiopathic achalasia (ORPHA:930, frequent)
- CSPP1: Joubert syndrome with Jeune asphyxiating thoracic dystrophy (ORPHA:397715, occasional)
- CTBP1: Wolf-Hirschhorn syndrome (OMIM:194190)
- CTCF: CTCF-related neurodevelopmental disorder (OMIM:615502, 4/46); CTCF-related neurodevelopmental disorder (ORPHA:363611, occasional)
- CTHRC1: Barrett esophagus (OMIM:614266)
- CYFIP2 (cytoplasmic FMR1 interacting protein 2): Non-specific early-onset epileptic encephalopathy (ORPHA:442835, occasional)
- DALRD3: Non-specific early-onset epileptic encephalopathy (ORPHA:442835, occasional)
- DCTN4 (dynactin subunit 4): Cystic fibrosis (ORPHA:586, occasional)
- DDB1: White-Kernohan syndrome (OMIM:619426, 1/8)
- DDC: Aromatic L-amino acid decarboxylase deficiency (ORPHA:35708, frequent); aromatic L-amino acid decarboxylase deficiency (OMIM:608643, 9/11)
- DDOST: DDOST-CDG (ORPHA:300536, very frequent); DDOST-congenital disorder of glycosylation (OMIM:614507, 1/1)
- DEPDC5: Non-specific early-onset epileptic encephalopathy (ORPHA:442835, occasional)
- DHCR7: Smith-Lemli-Opitz syndrome (ORPHA:818, very frequent); Smith-Lemli-Opitz syndrome (OMIM:270400)
- DHDDS: Non-specific early-onset epileptic encephalopathy (ORPHA:442835, occasional)
- DHRSX (dehydrogenase/reductase X-linked): congenital disorder of glycosylation, type 1DD (OMIM:301133, 2/3)
- DHX9: intellectual developmental disorder, autosomal dominant 75 (OMIM:620988, 1/1)
- DISP1: Midline interhemispheric variant of holoprosencephaly (ORPHA:93926, frequent); Lobar holoprosencephaly (ORPHA:93924, frequent); Alobar holoprosencephaly (ORPHA:93925, frequent); 1 more
- DLL1: Midline interhemispheric variant of holoprosencephaly (ORPHA:93926, frequent); Lobar holoprosencephaly (ORPHA:93924, frequent); Alobar holoprosencephaly (ORPHA:93925, frequent); 1 more
- DMPK: Congenital-onset Steinert myotonic dystrophy (ORPHA:589821, occasional)
- DNAAF4: primary ciliary dyskinesia 25 (OMIM:615482, 1/12)
- DNAJC30: Williams syndrome (ORPHA:904, occasional)
- DNM1: Non-specific early-onset epileptic encephalopathy (ORPHA:442835, occasional)
- DONSON: Meier-Gorlin syndrome 10 (OMIM:621528, 1/1)
- DOT1L: Nil-Deshwar neurodevelopmental syndrome (OMIM:621265, 1/1)
- DPH5: neurodevelopmental disorder with short stature, prominent forehead, and feeding difficulties (OMIM:620070, 1/5)
- DPP9: Idiopathic pulmonary fibrosis (ORPHA:2032, frequent)
- DPYS: Dihydropyrimidinuria (ORPHA:38874, occasional)
- DPYSL5: 3C syndrome (ORPHA:7, occasional)
- DSP: Idiopathic pulmonary fibrosis (ORPHA:2032, frequent)
- DST: lethal congenital contracture syndrome 12 (OMIM:621511, 1/1); hereditary sensory and autonomic neuropathy type 6 (OMIM:614653, 1/3)
- DYRK1A: Intellectual disability syndrome due to a DYRK1A point mutation (ORPHA:464311, occasional); DYRK1A-related intellectual disability syndrome due to 21q22.13q22.2 microdeletion (ORPHA:268261, occasional)
- EBF3: hypotonia, ataxia, and delayed development syndrome (OMIM:617330, 1/10)
- EDEM3 (ER degradation enhancing alpha-mannosidase like protein 3): congenital disorder of glycosylation, type 2v (OMIM:619493, 3/12)
- EDNRA: Cystic fibrosis (ORPHA:586, occasional)
- EEF1A2: Non-specific early-onset epileptic encephalopathy (ORPHA:442835, occasional)
- EHMT1: Kleefstra syndrome 1 (OMIM:610253, 29/114); Kleefstra syndrome due to a point mutation (ORPHA:261652, occasional)
- EIF4H (eukaryotic translation initiation factor 4H): Williams syndrome (ORPHA:904, occasional)
- EIF5A: Faundes-Banka syndrome (OMIM:619376, 1/7)
- ELFN1 (extracellular leucine rich repeat and fibronectin type III domain containing 1): Dursun-Ozgul neurodevelopmental syndrome (OMIM:621344, 1/2)
- ELN: Williams syndrome (ORPHA:904, occasional); Williams-Beuren syndrome (OMIM:194050, frequent)
- ELP1: Familial dysautonomia (ORPHA:1764, occasional); Riley-Day syndrome (OMIM:223900)
- EP300: Rubinstein-Taybi syndrome due to EP300 haploinsufficiency (ORPHA:353284, occasional); Rubinstein-Taybi syndrome due to CREBBP mutations (OMIM:180849, 2/2)
- ERBB2: Adenocarcinoma of the oesophagus and oesophagogastric junction (ORPHA:99976, very frequent)
- ERCC6: Cockayne syndrome type 3 (ORPHA:90324, occasional)
- ERCC8: Cockayne syndrome type 3 (ORPHA:90324, occasional)
- ERF: Chitayat syndrome (OMIM:617180, 1/6)
- ERMARD: Periventricular nodular heterotopia (ORPHA:98892, very frequent)
- EXT2: seizures-scoliosis-macrocephaly syndrome (OMIM:616682); Seizures-scoliosis-macrocephaly syndrome (ORPHA:466926, frequent)
- FAM13A (family with sequence similarity 13 member A): Idiopathic pulmonary fibrosis (ORPHA:2032, frequent)
- FARSB: Rajab interstitial lung disease with brain calcifications 1 (OMIM:613658, 1/1)
- FBN1: stiff skin syndrome (OMIM:184900, 4/8); Shprintzen-Goldberg syndrome (ORPHA:2462, occasional)
- FBXL4: mitochondrial DNA depletion syndrome 13 (OMIM:615471)
- FBXO11: intellectual developmental disorder with dysmorphic facies and behavioral abnormalities (OMIM:618089, 1/20)
- FBXO22: Tayoun-Maawali syndrome (OMIM:621184, 5/15)
- FBXO28: Non-specific early-onset epileptic encephalopathy (ORPHA:442835, occasional); developmental and epileptic encephalopathy 100 (OMIM:619777, 1/1)
- FBXW7: developmental delay, hypotonia, and impaired language (OMIM:620012, 7/35)
- FCSK: congenital disorder of glycosylation with defective fucosylation 2 (OMIM:618324, 1/2)
- FDXR: multiple mitochondrial dysfunctions syndrome 9B (OMIM:620887, 1/1)
- FEM1B: neurodevelopmental disorder with behavioral, ear, and skeletal abnormalities (OMIM:621263, 1/5)
- FGF12: Non-specific early-onset epileptic encephalopathy (ORPHA:442835, occasional)
- FGF8: Midline interhemispheric variant of holoprosencephaly (ORPHA:93926, frequent); Lobar holoprosencephaly (ORPHA:93924, frequent); Alobar holoprosencephaly (ORPHA:93925, frequent); 1 more
- FGFR1: Lobar holoprosencephaly (ORPHA:93924, frequent); Semilobar holoprosencephaly (ORPHA:220386, frequent)
- FGFR3: severe achondroplasia-developmental delay-acanthosis nigricans syndrome (OMIM:616482, 1/3)
- FGFRL1: Wolf-Hirschhorn syndrome (OMIM:194190)
- FKBP6: Williams syndrome (ORPHA:904, occasional)
- FLCN: Potocki-Lupski syndrome (OMIM:610883)
- FLNA: X-linked Ehlers-Danlos syndrome (ORPHA:75497, very frequent); Periventricular nodular heterotopia (ORPHA:98892, very frequent); Melnick-Needles syndrome (OMIM:309350, 2/2)
- FMR1: Fragile X syndrome (ORPHA:908, frequent)
- FOXG1: Non-specific early-onset epileptic encephalopathy (ORPHA:442835, occasional); FOXG1 syndrome due to 14q12 microdeletion (ORPHA:261144, frequent); FOXG1 disorder (OMIM:613454, 9/10)
- FOXH1: Midline interhemispheric variant of holoprosencephaly (ORPHA:93926, frequent); Lobar holoprosencephaly (ORPHA:93924, frequent); Alobar holoprosencephaly (ORPHA:93925, frequent); 1 more
- FOXP2 (forkhead box P2): 7q31 microdeletion syndrome (ORPHA:251061, occasional)
- FZD2: autosomal dominant omodysplasia (OMIM:164745, 1/2)
- FZR1: Non-specific early-onset epileptic encephalopathy (ORPHA:442835, occasional)
- GABBR2: Non-specific early-onset epileptic encephalopathy (ORPHA:442835, occasional)
- GABRA2: Non-specific early-onset epileptic encephalopathy (ORPHA:442835, occasional)
- GABRA5: Non-specific early-onset epileptic encephalopathy (ORPHA:442835, occasional)
- GABRB2: Non-specific early-onset epileptic encephalopathy (ORPHA:442835, occasional)
- GABRD: 1p36 deletion syndrome (ORPHA:1606, frequent)
- GABRG2: Non-specific early-onset epileptic encephalopathy (ORPHA:442835, occasional)
- GALC: Infantile Krabbe disease (ORPHA:206436, occasional)
- GAS1: Midline interhemispheric variant of holoprosencephaly (ORPHA:93926, frequent); Lobar holoprosencephaly (ORPHA:93924, frequent); Alobar holoprosencephaly (ORPHA:93925, frequent); 1 more
- GBA1: Gaucher disease type II (OMIM:230900, 1/2); Fetal Gaucher disease (ORPHA:85212, occasional)
- GCLC: Cystic fibrosis (ORPHA:586, occasional)
- GEMIN4: neurodevelopmental disorder with microcephaly, cataracts, and renal abnormalities (OMIM:617913, 3/3)
- GLI2: Midline interhemispheric variant of holoprosencephaly (ORPHA:93926, frequent); Lobar holoprosencephaly (ORPHA:93924, frequent); Alobar holoprosencephaly (ORPHA:93925, frequent); 1 more
- GLRA1: Hereditary hyperekplexia (ORPHA:3197, very frequent)
- GLRB: Hereditary hyperekplexia (ORPHA:3197, very frequent); hyperekplexia 2 (OMIM:614619, 1/1)
- GLYCTK: D-glyceric aciduria (OMIM:220120, 2/3)
- GMNN: Meier-Gorlin syndrome 6 (OMIM:616835, 1/3)
- GNAS: McCune-Albright syndrome (ORPHA:562, occasional)
- GNB5: Lodder-Merla syndrome, type 1, with impaired intellectual development and cardiac arrhythmia (OMIM:617173, 5/8); language delay and attention deficit-hyperactivity disorder/cognitive impairment with or without cardiac arrhythmia (OMIM:617182, 5/8); GNB5-related intellectual disability-cardiac arrhythmia syndrome (ORPHA:542306, frequent)
- GP1BB: 22q11.2 deletion syndrome (ORPHA:567, occasional)
- GPHN: Hereditary hyperekplexia (ORPHA:3197, very frequent)
- GRB10: Silver-Russell syndrome due to maternal uniparental disomy of chromosome 7 (ORPHA:96182, frequent)
- GRIA1: intellectual developmental disorder, autosomal dominant 67 (OMIM:619927, 1/4)
- GRIN1: Bilateral generalized polymicrogyria (ORPHA:208447, occasional); developmental and epileptic encephalopathy 101 (OMIM:619814, 1/1)
- GRIN2D: Non-specific early-onset epileptic encephalopathy (ORPHA:442835, occasional)
- GSTM3: Cystic fibrosis (ORPHA:586, occasional)
- GTF2I: Williams syndrome (ORPHA:904, occasional)
- GTF2IRD1 (GTF2I repeat domain containing 1): Williams syndrome (ORPHA:904, occasional)
- GTF2IRD2: Williams syndrome (ORPHA:904, occasional)
- H3-3A: Bryant-Li-Bhoj neurodevelopmental syndrome 1 (OMIM:619720, 11/33)
- H3-3B: Bryant-Li-Bhoj neurodevelopmental syndrome 2 (OMIM:619721, 4/13)
- H4C5: Tessadori-Van Haaften neurodevelopmental syndrome 3 (OMIM:619950, 2/17)
- HCN1: Non-specific early-onset epileptic encephalopathy (ORPHA:442835, occasional)
- HDAC8: Cornelia de Lange syndrome 5 (OMIM:300882); Cornelia de Lange syndrome (ORPHA:199, very frequent)
- HECTD4: neurodevelopmental disorder with seizures, spasticity, and complete or partial agenesis of the corpus callosum (OMIM:620250, 1/7)
- HFE: Cystic fibrosis (ORPHA:586, occasional)
- HIRA: 22q11.2 deletion syndrome (ORPHA:567, occasional)
- HIVEP2: intellectual developmental disorder, autosomal dominant 43 (OMIM:616977, 3/6)
- HLA-DQA1: Idiopathic achalasia (ORPHA:930, frequent)
- HLA-DQB1: Idiopathic achalasia (ORPHA:930, frequent)
- HLA-DRB1: Limited cutaneous systemic sclerosis (ORPHA:220402, frequent); Diffuse cutaneous systemic sclerosis (ORPHA:220393, very frequent)
- HMOX1: Cystic fibrosis (ORPHA:586, occasional)
- HNRNPH1 (heterogeneous nuclear ribonucleoprotein H1): neurodevelopmental disorder with craniofacial dysmorphism and skeletal defects (OMIM:620083, 1/1)
- HNRNPH2: intellectual developmental disorder, X-linked, syndromic, Bain type (OMIM:300986, 2/6)
- HNRNPK: Au-Kline syndrome (OMIM:616580, 1/2)
- HRAS: Costello syndrome (ORPHA:3071, frequent)
- HSPG2: 1p36 deletion syndrome (ORPHA:1606, frequent)
- IFT56: biliary, renal, neurologic, and skeletal syndrome (OMIM:619534, 1/1)
- IL7R: immunodeficiency 104 (OMIM:608971, 1/1)
- IPO8 (importin 8): VISS syndrome (OMIM:619472, 2/9)
- IRF5: Limited cutaneous systemic sclerosis (ORPHA:220402, frequent); Diffuse cutaneous systemic sclerosis (ORPHA:220393, very frequent)
- ITCH: syndromic multisystem autoimmune disease due to ITCH deficiency (OMIM:613385, 1/1)
- ITPR1: aniridia-cerebellar ataxia-intellectual disability syndrome (OMIM:206700, 2/2)
- JMJD1C: 22q11.2 deletion syndrome (ORPHA:567, occasional)
- JPH1: congenital myopathy 25 (OMIM:620964, 1/1)
- KAT6A: KAT6-related intellectual disability-craniofacial anomalies-cardiac defects syndrome (ORPHA:457193, frequent); autosomal dominant intellectual disability-craniofacial anomalies-cardiac defects syndrome (OMIM:616268, 3/4)
- KAT6B: Genitopatellar syndrome (ORPHA:85201, occasional)
- KCNA2: Non-specific early-onset epileptic encephalopathy (ORPHA:442835, occasional)
- KCNAB2: 1p36 deletion syndrome (ORPHA:1606, frequent)
- KCNB1: Non-specific early-onset epileptic encephalopathy (ORPHA:442835, occasional)
- KCNC2: Non-specific early-onset epileptic encephalopathy (ORPHA:442835, occasional)
- KCNH1: Temple-Baraitser syndrome (OMIM:611816, 1/5); Zimmermann-Laband syndrome 1 (OMIM:135500, 2/6)
- KCNH5: Non-specific early-onset epileptic encephalopathy (ORPHA:442835, occasional)
- KCNK3: developmental delay with sleep apnea (OMIM:621402, 1/1)
- KCNN4: Cystic fibrosis (ORPHA:586, occasional)
- KCNQ2: Self-limited neonatal epilepsy (ORPHA:1949, occasional)
- KCNQ3: Self-limited neonatal epilepsy (ORPHA:1949, occasional)
- KDM6A: Kabuki syndrome 1 (OMIM:147920, 5/17); Kabuki syndrome (ORPHA:2322, occasional)
- KIAA0319L: Limited cutaneous systemic sclerosis (ORPHA:220402, frequent)
- KIAA0586: Joubert syndrome with Jeune asphyxiating thoracic dystrophy (ORPHA:397715, occasional)
- KIF1A: neuropathy, hereditary sensory and autonomic, type 2A (OMIM:201300)
- KLHL20: neurodevelopmental disorder with early-onset seizures, facial dysmorphism, and behavioral abnormalities (OMIM:621390, 3/14)
- KMT2A: Wiedemann-Steiner syndrome (ORPHA:319182, occasional)
- KMT2B: intellectual developmental disorder, autosomal dominant 68 (OMIM:619934, 1/9)
- KMT2C: Kleefstra syndrome due to a point mutation (ORPHA:261652, occasional)
- KMT2D: Kabuki syndrome 1 (OMIM:147920, 5/17); choanal atresia-athelia-hypothyroidism-delayed puberty-short stature syndrome (OMIM:620186, 1/9); Kabuki syndrome (ORPHA:2322, occasional)
- KNSTRN: Combined immunodeficiency with facio-oculo-skeletal anomalies (ORPHA:221139, frequent)
- KRAS (KRas proto-oncogene, GTPase): cardiofaciocutaneous syndrome 1 (OMIM:115150)
- LAMA2: Laminin subunit alpha 2-related congenital muscular dystrophy (ORPHA:258, very frequent)
- LBR: Reynolds syndrome (ORPHA:779, very frequent)
- LETM1: Wolf-Hirschhorn syndrome (OMIM:194190)
- LIG3: Mitochondrial neurogastrointestinal encephalomyopathy (ORPHA:298, very frequent)
- LIMK1: Williams syndrome (ORPHA:904, occasional)
- LMNA (lamin A/C): restrictive dermopathy 2 (OMIM:619793, 1/2)
- LONP1: CODAS syndrome (OMIM:600373, 2/4); Pyruvate dehydrogenase E1-alpha deficiency (ORPHA:79243, occasional)
- LRP5: Isolated polycystic liver disease (ORPHA:2924, occasional)
- LRPPRC: Congenital lactic acidosis, Saguenay-Lac-Saint-Jean type (ORPHA:70472, occasional)
- LRRC7: autosomal dominant intellectual developmental disorder 77 (OMIM:621415, 2/2)
